Phenotype: increased rib number
Species: Mus musculus
Database: Mouse Genome Informatics, Mammalian Phenotype annotations of single-gene genotypes
Description: greater than normal numbers of the pairs of bony structures that are elements of the body wall
Identifier: MP:0000480
Synonyms: increased number of ribs
Parent terms: is a abnormal rib morphology

Genes whose perturbation gives this phenotype (46):
- Pgap1 (post-GPI attachment to proteins 1): Pgap1<oto>/Pgap1<oto> PMID:10529425
- Zbtb16 (zinc finger and BTB domain containing 16): Zbtb16<tm1Ppp>/Zbtb16<tm1Ppp> PMID:10835630; Zbtb16<lu>/Zbtb16<lu>; Zbtb16<lu>/Zbtb16<+>; 1 more
- Hoxc4 (homeobox C4): Hoxc4<tm1Hsu>/Hoxc4<tm1Hsu> PMID:8626021
- Pcsk5 (proprotein convertase subtilisin/kexin type 5): Pcsk5<vcc>/Pcsk5<vcc> PMID:18519639; Pcsk5<b2b585Clo>/Pcsk5<b2b585Clo>
- Sf3b4 (splicing factor 3b, subunit 4): Sf3b4<em1Mce>/Sf3b4<+> PMID:31900962
- Hoxd8 (homeobox D8): Hoxd8<tm1Jdes>/Hoxd8<+> PMID:11311170
- Wfikkn1 (WAP, FS, Ig, KU, and NTR-containing protein 1): Wfikkn1<tm1.1Sjl>/Wfikkn1<tm1.1Sjl> PMID:24019467
- Dscc1 (DNA replication and sister chromatid cohesion 1): Dscc1<tm1a(KOMP)Wtsi>/Dscc1<tm1a(KOMP)Wtsi>
- Hoxa6 (homeobox A6): Hoxa6<tm1Mrc>/Hoxa6<tm1Mrc> PMID:7918106
- Hoxa10 (homeobox A10): Hoxa10<tm1Rilm>/Hoxa10<tm1Rilm> PMID:7700356; Hoxa10<tm1Ipc>/Hoxa10<tm1Ipc> PMID:7667266
- Brd2 (bromodomain containing 2): Brd2<em1(IMPC)Wtsi>/Brd2<em1(IMPC)Wtsi>
- Gli2 (GLI-Kruppel family member GLI2): Gli2<tm1Alj>/Gli2<tm1Alj> PMID:9006072
- Hoxc8 (homeobox C8): Hoxc8<tm1Phb>/Hoxc8<tm1Phb> PMID:11311170; Hoxc8<tm2Jepl>/Hoxc8<tm2Jepl> PMID:19621436; Hoxc8<tm2Jepl>/Hoxc8<+> PMID:19621436; 2 more
- Gsc (goosecoid homeobox): Gsc<tm1Pgr>/Gsc<tm1Pgr> PMID:9533949
- Hoxd4 (homeobox D4): Hoxd4<tm1Bhr>/Hoxd4<tm1Bhr> PMID:7750651; Hoxd4<tm1Bhr>/Hoxd4<+> PMID:7750651
- Phc2 (polyhomeotic 2): Phc2<tm1Hko>/Phc2<tm1Hko> PMID:16024804; Phc2<tm1Hko>/Phc2<tm1Hko> PMID:24091011; Phc2<tm2.1Hko>/Phc2<tm2.1Hko> PMID:24091011; 4 more
- Zfp950 (zinc finger protein 950): Zfp950<Gt(ROSA)76Sor>/Zfp950<Gt(ROSA)76Sor> PMID:17143286
- Psph (phosphoserine phosphatase): Psph<tm1a(EUCOMM)Hmgu>/Psph<tm1a(EUCOMM)Hmgu>
- Hoxa4 (homeobox A4): Hoxa4<tm1Bhr>/Hoxa4<tm1Bhr> PMID:7809093; Hoxa4<tm1Bhr>/Hoxa4<+> PMID:7809093
- ur (urogenital): ur/ur PMID:13525591
- Scmh1 (Scm polycomb group homolog 1): Scmh1<tm1Hko>/Scmh1<tm1Hko> PMID:17215307
- Tasp1 (taspase, threonine aspartase 1): Tasp1<tm1.1Jjdh>/Tasp1<tm1.1Jjdh> PMID:16951254
- Trps1 (transcriptional repressor GATA binding 1): Trps1<tm1Ymur>/Trps1<tm1Ymur> PMID:17997399
- Ring1 (ring finger protein 1): Ring1<tm1Mvi>/Ring1<tm1Mvi> PMID:11060235
- Hoxb9 (homeobox B9): Hoxb9<tm1Mrc>/Hoxb9<tm1Mrc> PMID:9013929; Hoxb9<tm1Mrc>/Hoxb9<+> PMID:9013929
- Atp11a (ATPase, class VI, type 11A): Atp11a<tm1a(KOMP)Wtsi>/Atp11a<tm1a(KOMP)Wtsi>
- Wnt7a (WNT family member 7A): Wnt7a<px>/Wnt7a<px>
- Schip1 (schwannomin interacting protein 1): Schip1<Gt(ROSA)77Sor>/Schip1<Gt(ROSA)77Sor> PMID:17143286
- Hoxc9 (homeobox C9): Hoxc9<tm1Hsu>/Hoxc9<tm1Hsu> PMID:7547473
- Rps7 (ribosomal protein S7): Rps7<Zma>/Rps7<+> PMID:23382688
- Kat2a (K(lysine) acetyltransferase 2A): Kat2a<tm3Roth>/Kat2a<tm3Roth> PMID:18430026; Kat2a<tm1Roth>/Kat2a<tm3Roth> PMID:18430026
- Sox11 (SRY (sex determining region Y)-box 11): Sox11<tm1Weg>/Sox11<tm1Weg> PMID:15254231
- Mtf2 (metal response element binding transcription factor 2): Mtf2<Gt(XD143)Byg>/Mtf2<Gt(XD143)Byg> PMID:17266133; Mtf2<Gt(U3Betageo)1Ruiz>/Mtf2<Gt(U3Betageo)1Ruiz> PMID:21059868; Mtf2<tm1.1Hko>/Mtf2<tm1.1Hko> PMID:21059868
- Tulp3 (TUB like protein 3): Tulp3<m1Kflj>/Tulp3<m1Kflj> PMID:30799240
- Gt(ROSA)26Sor (gene trap ROSA 26, Philippe Soriano): Gt(ROSA)26Sor<tm1.1(Phc2*,EGFP)Hko>/Gt(ROSA)26Sor<+> PMID:24091011
- Fgfr1 (fibroblast growth factor receptor 1): Fgfr1<tm2Jrt>/Fgfr1<tm2Jrt> PMID:9694798
- Pcgf6 (polycomb group ring finger 6): Pcgf6<tm1.2Hko>/Pcgf6<tm1.2Hko> PMID:28304275
- Phf19 (PHD finger protein 19): Phf19<tm1.1Ldc>/Phf19<tm1.1Ldc> PMID:32821835
- Rpl38 (ribosomal protein L38): Rpl38<Rbt>/Rpl38<+> PMID:8995757; Rpl38<Ts>/Rpl38<+>
- Hoxa9 (homeobox A9): Hoxa9<tm1Ipc>/Hoxa9<tm1Ipc> PMID:8625797; Hoxa9<tm1Ipc>/Hoxa9<+> PMID:8625797
- Gdf11 (growth differentiation factor 11): Gdf11<tm1Sjl>/Gdf11<tm1Sjl> PMID:10391213; Gdf11<tm1Sjl>/Gdf11<+> PMID:10391213; Gdf11<tm1Sjl>/Gdf11<tm1Sjl> PMID:24019467; 2 more
- Myf5 (myogenic factor 5): Myf5<tm1(Pdgfa)Sor>/Myf5<tm1(Pdgfa)Sor> PMID:11060232; Myf5<tm2(Pdgfa)Sor>/Myf5<tm2(Pdgfa)Sor> PMID:11060232
- Hoxa5 (homeobox A5): Hoxa5<tm1Rob>/Hoxa5<tm1Rob> PMID:7901120
- Ash1l (ASH1 like histone lysine methyltransferase): Ash1l<Gt(AL0395)Wtsi>/Ash1l<Gt(AL0395)Wtsi> PMID:26333994
- Cyp26a1 (cytochrome P450, family 26, subfamily a, polypeptide 1): Cyp26a1<tm1.1Ptk>/Cyp26a1<tm1.1Ptk> PMID:11157778
- dm (diminutive): dm/dm
